Organism: Homo sapiens
Source: Enrichr library DisGeNET
Set type: genes associated with a disease
Resource: https://www.disgenet.org

Genes (42):
DYM AGPS PEX19 PEX10 ABCG2 PEX5 LPA HADH AGK PEX13 SCP2 ABCD1 GNPAT IDH1 PEX6 PEX26 CBS HOGA1 ACOX1 FAR1 PEX2 PIPOX PEX14 PAF1 PEX16
PEX11B AMACR PEX3 HSD17B4 PHYH ABCD3 PEX12 PEX1 GRHPR EBP EPAS1 TRIM37 PEX7 DNM1L NSDHL ARSL AGXT

Set: Peroxisomal Disorders
